Structure: type II neuroblast
Species: Drosophila melanogaster
Database: Alliance of Genome Resources curated wild-type expression
Description: Neuroblast that divides asymmetrically regenerate itself and produce a smaller intermediate neural progenitor (INP), which can produce multiple ganglion mother cells (Boone and Doe, 2008, Viktorin et al., 2011; Ren et al., 2016). Each type II neuroblast can produce multiple INPs, leading to the generation of multiple sublineages and typically more progeny than type I neuroblasts (Ren et al., 2016). It arises relatively late during embryonic development, delaminating from the dorsal cephalic neuroectoderm during stages 11-15 (Walsh and Doe, 2017). These cells and any existing INPs enter quiescence shortly before larval hatching (Walsh and Doe, 2017). There are eight type II neuroblasts per hemisphere, all belonging to the brain (Walsh and Doe, 2017).
Identifier: FBbt:00100533
Synonyms: TA neuroblast; transiently amplifying neuroblast; transit amplifying neuroblast
Parent terms: is a procephalic neuroblast
Child terms with annotated genes: central complex neuroblast (1)

Genes expressed here (7):
- btd (buttonhead): (larval stage, in situ reporter) PMID:25285447; (larval stage, RT-PCR) PMID:25285447
- dpn (deadpan): (larval stage, immunohistochemistry) PMID:24630726
- lilli (lilliputian): (larval stage, immunohistochemistry) PMID:28350987; (larval stage, in situ reporter) PMID:28350987
- Optix (optix): (adult stage, immunohistochemistry) PMID:22061480
- pnt (pointed): (embryonic stage 13, in situ reporter) PMID:29158446; (late third instar larval stage, in situ reporter) PMID:23056424; 11 more
- RanGAP (Ran GTPase activating protein): (third instar larval stage, immunohistochemistry) PMID:30549175
- Su(Tpl) (Suppressor of Triplolethal): (larval stage, immunohistochemistry) PMID:28350987

Further genes annotated to more specific terms (1):
gcm
